# Pituitary hormone deficiency combined 1

Organism: Homo sapiens
Source: Enrichr library Rare Diseases AutoRIF ARCHS4 Predictions
Set type: genes associated with a disease
Resource: https://amp.pharm.mssm.edu/geneshot/

Genes (200):
TFE3 RRBP1 ZNF865 PPP6R2 NAGLU EPHX1 RALGDS TPCN1 POM121 MAN2C1 AP3D1 ORMDL3 MED25 LAMB2 APOC4-APOC2 TM9SF4 SMG5 LAMP1 SBNO2 ZDHHC5 CERS2 RP11-958N24.1 BAZ2A PPP1R12C MXD4
PPP6R1 APOH HNRNPUL1 ATRN ARHGEF11 CABIN1 HTT SLC38A3 PGAP6 UPF1 STRN4 GAK PRODH2 MLLT6 NUMA1 DNM2 PRR12 F11 TF PTPN23 ZC3H7B SF1 SYMPK SLC12A4 AMBP
ITIH3 ULK1 REXO1 ALDH4A1 POR PHRF1 INTS1 USP19 NOP9 APH1A GANAB RAB35 ERGIC1 ARHGAP35 TGOLN2 CARM1 PC BTBD2 CHERP FURIN PBX2 NOMO1 SEPTIN9 TLN1 GNB1
CLUH NCOR2 CIC CPSF7 SRCAP GPR107 U2AF2 NOMO2 SDF4 MLLT1 INPPL1 ARHGEF10L C4B ZMIZ2 HS6ST1 GLYR1 RXRA ACIN1 SBF1 F2 SEC16A NELFB GJB1 FBXL19 ZNF592
CAMTA2 SRRM2 MINK1 ERF CSNK1G2 CLPTM1 SREBF2 KMT2B MARK2 LSS ISY1-RAB43 PRKACA HIRA TMEM63B WDTC1 NUCB1 NFE2L1 TNRC18 PNPLA6 MST1 PLEKHM2 SUPT6H CTDSP2 KIAA2013 ANKRD52
PRRC2B ASGR2 MAPKAPK2 INF2 STK40 CLCN7 ATXN7L3 SNRNP70 TMEM127 CLASRP REPIN1 SLC26A1 KHNYN CNOT3 BAG6 LRP5 CYP2D6 DCAF15 ZSWIM8 RUSF1 SCAF1 F7 SLC4A2 DVL3 ASXL1
DAG1 HDLBP PROC PCYT2 NDST1 IGF2R CHMP4B MGAT4B SLC38A10 PKD1P1 AKT1 SERPIND1 SETD1A SERPINA1 FBRSL1 TMEM259 MOGS ANAPC2 TBC1D9B WDR81 ARFGAP1 OGFR SERPINF2 MGRN1 C3
SH3BP5L KDM5C FBRS SKI ATXN2L FTCD SLC39A7 LENG8 CTDSP1 FOXO4 USF2 GAA DAB2IP TAOK2 GRINA PLCG1 H6PD AGPAT3 C4A PCNX3 ATN1 CDC42BPB PLXNB2 ORM2 PRRC2A
